# hydroxypyruvate reductase [NAD(P)H] activity

Organism: Gallus gallus
Source: Gene Ontology annotations
Aspect: molecular function
Evidence codes: IBA biological aspect of ancestor; IEA electronic annotation

Catalysis of the reaction: (R)-glycerate + NAD(P)+ = 3-hydroxypyruvate + NAD(P)H + H+.

Genes annotated directly (4):
- A0A8V0Y4H3: enables, IBA
- GRHPR (glyoxylate and hydroxypyruvate reductase): enables, IEA
- LOC420807 (uncharacterized LOC420807): enables, IBA
- LOC420808 (probable 2-ketogluconate reductase-like): enables, IBA

Identifier: GO:0016618
Parent terms: is a oxidoreductase activity, acting on the CH-OH group of donors, NAD or NADP as acceptor
Child terms with annotated genes: hydroxypyruvate reductase (NADH) activity (1)
